Organism: Homo sapiens
Source: Harmonizome dataset HMDB Metabolites of Enzymes
Set type: metabolite
Association: protein-metabolite associations by manual literature curation
Measurement: association by literature curation

Genes (39):
PIGH, CPTP, GLTPD2, PIGS, PIGQ, PIGK, LBP, PIGF, PIGM, PIGT, PIGC, PIGV, PLEKHA8P1, CD1B, PIGW, CD1D, PIGP, GPAA1, CD1C, PLEKHA8, PIGG, PIGU, GBGT1, CD1A, PIGY,
PIGN, NPC2, PIGA, PIGX, PIGL, B3GNT5, GBA2, B3GALT5, CD1E, PIGB, GM2A, GLTP, PIGO, PIGZ

Gene set: Ganglioside GD1b (d18:1/26:1(17Z))
Link: http://www.hmdb.ca/metabolites/HMDB11836
